Organism: Homo sapiens
Source: ChEA3, ARCHS4 co-expression library
Content: the 300 genes whose expression follows the factor's most closely across public RNA-seq samples

Co-expressed genes (300):
PRRC2B, TUBA1A, SOX11, NFIA, MAP2, MAP1B, DPYSL5, NREP, FOXG1, KIF1B, CRMP1, SNAPC4, DPYSL2, TTC3, TCF4, ST8SIA2, AUTS2, TUBB2B, FNBP1L, CBX5, MLLT11, MARCHF6, RUFY3, SOX4, RUNX1T1,
ROBO1, FZD3, NFIB, POU3F3, KIDINS220, GSTA4, KIAA0408, KMT2A, STMN1, DNAH17, GRIA1, ATAT1, SRCAP, ZNF532, DCX, ABI2, POU3F2, PGAP1, NCAM1, TAGLN3, RBFOX2, CHD7, CDH2, CLASP2, TRIM2,
ZNF704, CEP170, HOXD13, ZNF536, MAGED4B, SPAG9, PTPRD, ADD2, CDK5R1, SNCAIP, ELAVL4, ZNF768, TP53BP1, TMEM178B, MARCKS, ANK2, APC, PLXNA2, ROBO2, WSB1, BCL11A, PAK5, KIF21A, MPPED2, PFN2,
AFDN, GTF3C4, CSRNP3, ARHGAP21, MYEF2, KALRN, DCLK2, STOX2, MAPK10, NUDT3, TULP4, GLI3, TNKS, TUBB3, SEPTIN3, CAMSAP1, ASXL3, TSC1, FXYD6, NBEA, NOVA1, CLASP1, PKIA, BRD3, MYT1L,
SSBP2, TMSB15A, CDON, DACH1, PHIP, GNG2, PYGO1, PFN1, TCF12, AKT3, EPHA5, NOL4, NPAS3, DRAXIN, TNRC6B, ZC2HC1A, MN1, ADGRL3, MPDZ, ST8SIA1, EFNB2, POGZ, ZFHX4, PPFIA2, ZNF608,
SOX1, EPHA7, QKI, MAGI1, MAGI2, POU3F4, SOX5, TENM4, NBPF12, SRGAP3, PCDHB2, WDR1, NEXMIF, SLC44A5, WNK3, ADGRB3, PIK3R3, RTN1, CREB5, SCN3A, KMT2C, REEP1, MARK1, MDC1, MAPK8,
GDAP1, MAGED1, MACROH2A2, KIAA1549, TUB, NHSL1, BAZ2B, RERE, FAM110B, GATAD2B, FEZ1, FAT3, FUT9, FSD1L, AFF2, INA, PUM1, MAGED4, EPHA3, JAKMIP2, LRRC49, CDO1, ACVR2A, JPT1, LRCH2,
S100A11, HECTD4, PRR13, SYNE2, PAK3, ARPC1B, ID4, HDAC2, NRXN3, DENND5B, CBFA2T2, YLPM1, CLIC1, ZKSCAN1, ENAH, SALL1, ELAVL2, AKAP6, EFR3B, GPSM1, CCDC88A, PHF21B, CTNNA2, CEP95, EIF4G3,
TIAM2, SLC35F1, CAPZB, CCND2, RNF40, ZNF254, FAT4, SETD1A, ZNF91, TRIM36, TMEM35A, PBX1, VAMP8, XPR1, RUFY2, AKAP9, USP49, NTRK3, TIA1, DCC, ARK2C, DCHS1, AFF3, WASF1, ST18,
NOVA2, HMGCS1, DPYSL4, SDK2, PPP1R10, HSDL1, PTBP2, PNMA2, CKB, DLX2, KHDC4, PJA1, MYL12A, IFT81, PPP2R2B, SLCO5A1, CNTNAP2, ARID1A, BCAP31, LCOR, KBTBD6, KAT6B, REV3L, DAB1, INTU,
USP11, BICD1, NR2F1, CRB1, DZIP1, BPTF, ZNF286B, BOC, SYT11, TUBB2A, MAP6, ITGB8, CXXC4, SOX6, MTCL3, GDAP1L1, ANXA11, CSNK1E, ZBTB18, ZNF292, DIP2C, ZNF618, SERF2, AGAP1, KIAA1958,
PHYHIPL, EPHA4, PPP1R9A, LRRC7, KMT2D, TOX3, FAM53C, SRGAP2C, PCNT, DCLK1, ANKRD36, SRGAP2B, TSPO, DISP3, CNTFR, TPM3, ARPC4, ST6GAL2, MEIS2, TCAF1, ARID1B, ANKRD6, PTPRS, CREBBP, TAGLN2

Transcription factor: SETBP1 (SET binding protein 1)
